Compound: PD238936
Species: Homo sapiens
Database: Probes & Drugs

Targets (4):
- CSNK1A1 (casein kinase 1 alpha 1): cellular pActivity 5.92
- GSPT1 (G1 to S phase transition 1): cellular pActivity 5.96
- IKZF3 (IKAROS family zinc finger 3): cellular pActivity 5.89
- SALL4 (spalt like transcription factor 4): cellular pActivity 5.44
